Organism: Homo sapiens
Source: ChEA3 tissue library, colon
Content: genes co-expressed with the factor in samples of this tissue

Co-expressed genes (300):
RP11-231I13.2 TRBV11-1 RP11-90D4.4 RP11-451O13.1 FTLP19 OR4N5 DEFB123 OR4P1P DEFA9P RP11-960H2.1 RP11-140I16.2 AC012354.8 RP11-552J9.9 MICOS10P2 RP1-102G20.4 RP11-744H18.1 AC144838.3 OR10B1P SRIP3 RP11-145A3.4 AC009541.1 AC068538.2 PRELID3BP5 CSNK1A1P3 AC013467.1
TRBV11-3 SNRPGP10 OR56A4 OR4K15 CTD-2557P19.4 OR2T33 CIR1P1 C1QBPP1 AC136352.2 TUBB8P10 OR4A21P RP11-1110J8.1 BOLA3P2 RP13-13A3.1 AC018880.1 WBP1LP1 DAP3P1 MAN1A2P1 CTD-2528L19.3 ATP1B3P1 RP11-101E19.8 RP11-780M14.1 FHP1 SEC11B RP11-294C11.8
IGKV1D-22 CYP2T3P RPS20P21 TUBAP1 RP11-583F24.5 FSCB IGHV1OR15-6 KHDC1P1 COX5BP6 MIOXP1 CCT4P2 ZNF859P GABRG1 SFTPC DASS-161H22.6 CH17-60O17.4 AC092646.1 AL161905.1 OR7E125P TPT1P1 AC092638.1 AC019185.2 DUX4 RP11-347H15.5 RP11-486O13.5
OR6K1P RPL12P6 RP11-374M1.10 NPM1P17 HSPE1P2 RP11-27M5.1 CTC-493P15.2 CTC-523E23.10 RP4-796I17.5 HNRNPA1P1 RPL17P43 ZNF603P RP4-725G10.3 RP11-554D14.4 FKBP4P6 AK4P6 RP11-248J23.7 RP4-801G22.2 OR2AT1P CH17-128G5.1 RP11-56M3.1 OR7E12P RP11-351I21.6 RP11-262D11.2 IGLV11-55
ABCG4 RP11-211N8.6 SPO11 CH17-262O2.1 TAS2R5 LONRF2P2 FTLP8 RP11-588L15.1 AC016734.2 TRDV1 GGT2P HSPE1P8 RPL31P58 VDAC1P2 NHP2P2 RP11-521A24.1 OPN4 NHLRC1 PHOX2A NEK2P4 RP11-104C4.6 ZNF214 RP11-293A21.2 CIAO2AP2 TMEFF2
KLKP1 CLPS WFDC6 TPM3P2 FMO6P MEP1AP4 AC007908.1 RP11-201K10.3 SCGB3A1 IPMKP1 RP1-144F13.4 RP11-266L9.4 RPS15AP24 OR7E59P CTD-2315A10.2 AADACL3 AC007389.2 ADAD2 NPAP1P4 RP11-548K12.1 IGHV1-68 BMPR1AP1 AC105052.1 CNGB3 GGTLC2
KRTAP13-2 CLK2P1 MTCO1P46 AC007790.4 GGT4P RSL24D1P9 VTI1BP1 ZNF613 SERBP1P6 PIH1D2 RP11-384B12.2 PABPN1L DAP3P2 HNRNPA1P37 ST13P10 OR7E55P RP11-54F2.1 AP000705.8 KRT18P2 IL13 FTLP15 ADH5P4 KRT18P45 RPL7P29 RP11-257K9.8
RP11-812E19.9 CSNK1A1L AL138479.3 SUB1P1 ZAR1 IGHVII-26-2 LYZL1 RP11-19G24.1 RBPJP6 PPIAP13 AC087163.2 RP11-312J18.5 CTD-2290C23.2 HNRNPA1P13 CMTM5 FO538757.2 PIERCE2 RPS3AP4 RP11-570P14.1 KRT2 CCKAR CTD-2331H12.8 SERPINH1P1 HDGFP1 UBQLN3
RPL19P21 FNDC9 WDR88 TIMCCP1 C3orf49 RP11-309P22.1 HNRNPCP8 OVCH1 RP11-325P15.2 RPS2P55 ATP5PBP6 HMGCLL1 SFTPA1 RP11-637O19.3 PSMC1P9 IGKV2D-23 RPS10P14 API5P2 CEBPE KRT35 SPANXB1 PRDX3P4 CARM1LP PGAM1P5 RP11-112N19.2
C1QTNF9B RPS10P5 VTI1BP2 RP11-20O24.4 RPS6P25 RP11-410C4.1 FNDC8 LEFTY2 RP11-436H11.1 AC022210.2 IGSF11 ADH5P3 RPS26P47 RP11-553E24.1 RPS24P17 ANAPC1P1 ARSLP1 RPL10L BORCS7-ASMT PCOTH TERF1P3 RP11-557C9.1 RP11-360O19.5 AC008694.2 AC021876.4
HNRNPCP2 ANKRD35 AP000295.9 ERVFRD-1 LMNTD1 SDCBPP1 C1QTNF9 RP11-236F9.2 KRT16P6 AC009948.7 SEPTIN4 RP11-554D14.2 BGLAP NAA11 GRIP1 RP11-324J13.1 ZSCAN9 FRG1JP G6PC2 RPS15AP11 CYP4F30P HNRNPA1P50 PNOC RP11-468E2.6 KRT18P8
ST13P5 AQP4 RPL23AP59 ERMARD DRC5 KRT18P54 OAZ3 RP11-1109M24.14 IGHV3-76 FAM90A24 CTAGE11P AK4P1 NPAS1 TXNP5 POM121L1P RPL10P3 LMAN1L RPL5P4 RPL21P42 DNAJC8P1 SMARCE1P6 HSPE1P7 INSC RPS3AP22 USP29

Transcription factor: ZNF729 (zinc finger protein 729)
